Organism: Saccharomyces cerevisiae S288C
Source: Gene Ontology annotations
Aspect: molecular function
Evidence codes: IBA biological aspect of ancestor

Genes annotated directly (3):
- SNZ1 (pyridoxine biosynthesis protein SNZ1): enables, IBA
- SNZ2 (pyridoxine biosynthesis protein SNZ2): enables, IBA
- SNZ3 (pyridoxine biosynthesis protein SNZ3): enables, IBA

Further genes annotated to more specific terms (3):
- SNO1 (putative pyridoxal 5'-phosphate synthase)
- SNO2 (putative pyridoxal 5'-phosphate synthase)
- SNO3 (putative pyridoxal 5'-phosphate synthase)

GO term: amine-lyase activity
Catalysis of the release of amines by the cleavage of a carbon-nitrogen bond or the reverse reaction with an amine as a substrate.
Identifier: GO:0016843
Parent terms: is a carbon-nitrogen lyase activity
Child terms with annotated genes: pyridoxal 5'-phosphate synthase (glutamine hydrolysing) activity (6)
